# acute stress disorder

Organism: Homo sapiens
Source: Rat Genome Database disease ontology annotations
Evidence codes: EXP inferred from experiment; IEP expression pattern; ISO sequence orthology

An anxiety disorder that has symptom flashbacks, has symptom bad dreams, has symptom frightening thoughts, has symptom avoidance or has symptom hyperarousal of PTSD occurring within one month of a traumatic experience as Acute Stress Disorder or ASD.

Genes annotated directly (6):
- HTR2A (5-hydroxytryptamine receptor 2A): treatment, ISO PMID:15507224
- CACNA1C (calcium voltage-gated channel subunit alpha1 C): EXP from CTD PMID:28696432
- TPH2 (tryptophan hydroxylase 2): ISO PMID:30425618
- ACHE (acetylcholinesterase (Yt blood group)): ISO PMID:20645790
- CRP (C-reactive protein): IEP PMID:19628221
- BDNF (brain derived neurotrophic factor): ISO PMID:30425618

Further genes annotated to more specific terms (19):
ANK3, BAX, BCL2, CASP12, CASP9, CNR1, CNR2, FKBP5, FOS, GRIN2A, HSPA5, IL2, MDM2, NR3C1, NTRK2, OPRM1, PDIA3, SIGMAR1, WFS1

Identifier: DOID:6088
Synonyms: acute stress disorders; acute stress disorders, traumatic; acute stress reaction; traumatic stress disorder; traumatic stress disorders
Parent terms: is a anxiety disorder; is a Trauma and Stressor Related Disorders
Child terms with annotated genes: post-traumatic stress disorder (22); Psychological Trauma (1)
